Organism: Mus musculus
Source: MSigDB 2026.2.Mm, Mammalian Phenotype Ontology

Members (10):
- Lum (lumican)
- Ace2 (angiotensin converting enzyme 2)
- Sirt6 (sirtuin 6)
- Bnc1 (basonuclin zinc finger protein 1)
- Abcb5 (ATP-binding cassette, sub-family B member 5)
- Sdc1 (syndecan 1)
- Pax6 (paired box 6)
- Zfp469 (zinc finger protein 469)
- Clic4 (chloride intracellular channel 4)
- Lgr4 (leucine-rich repeat-containing G protein-coupled receptor 4)

Set: MP_ABNORMAL_CORNEA_PHYSIOLOGY
any functional anomaly of the transparent anterior portion of the fibrous coat of the eye that covers the iris, pupil, and anterior chamber; together with the lens, the cornea refracts light
Exact source: MP:0020860
